Organism: Homo sapiens
Source: UniBind robust binding sites (part 1 of 4)
Method: ChIP-seq peaks with a well-placed motif match, within 1000 bases of a transcription start site; from most of the collection's experiments

Genes with a site, most supported first (10031):
LINC01409 ENSG00000291215 ENSG00000225880 LINC01128 ENSG00000230021 FAM41C AL645608.2 SAMD11 KLHL17 PLEKHN1 AL645608.7 AL645608.5 LOC100288175 C1orf159 MIR429 AL390719.2 TTLL10 TTLL10-AS1 SDF4 B3GALT6 UBE2J2 ENSG00000230415 MIR6726 INTS11 CPTP
TAS1R3 ANKRD65 TMEM278 VWA1 LINC01770 ATAD3B ATAD3A MIB2 AL691432.2 MMP23B SLC35E2B GNB1 GABRD PRKCZ PRKCZ-DT SKI MORN1 RER1 PEX10 PLCH2 TNFRSF14 ENSG00000225931 PRXL2B MMEL1 TTC34
ENSG00000287828 MEGF6 TPRG1L AL513320.1 TP73 ENSG00000227589 GFOD3P SMIM1 C1orf174 LINC01134 KCNAB2 NPHP4 RPL22 RNF207 ENSG00000226944 ICMT-DT GPR153 ACOT7 HES2 ESPN MIR4252 PLEKHG5 ZBTB48 PHF13 KLHL21
CAMTA1 ENSG00000237436 VAMP3 PER3 PARK7 ERRFI1 ENSG00000238290 RERE ENO1 ENO1-AS1 MIR34AHG LNCTAM34A H6PD SPSB1 SLC25A33 PIK3CD-AS2 CTNNBIP1 LZIC NMNAT1 AL357140.2 RBP7 KIF1B PGD CENPS CENPS-CORT
AL139424.1 DFFA PEX14 SRM MTOR DISP3 FBXO2 FBXO44 MAD2L2 AGTRAP C1orf167 CLCN6 MTHFR NPPB MFN2 AL096840.2 MIIP AC254633.1 ENSG00000288927 PDPN PRDM2 KAZN TMEM51 TMEM51-AS1 EFHD2
LOC124903852 DNAJC16 PLEKHM2 HSPB7 CLCNKB FAM131C ENSG00000227959 ARHGEF19 AL109627.1 CPLANE2 FBXO42 SZRD1 CROCCP3 LINC01783 RNU1-6P RNU1-5P ENSG00000286898 RCC2-AS1 RCC2 ENSG00000290096 ARHGEF10L KLHDC7A ALDH4A1 IFFO2 UBR4
EMC1-AS1 SLC66A1 AKR7A2 CAPZB MICOS10 ENSG00000158747 MICOS10-DT ENSG00000270136 HTR6 TMCO4 LOC124903871 CAMK2N1 ENSG00000289402 MUL1 PINK1 MIR6084 KIF17 SH2D5 AL663074.1 EIF4G3 AL031005.2 ECE1 NBPF3 RAP1GAP HSPG2
LINC00339 LINC01635 ENSG00000289694 WNT4 ENSG00000285873 ZBTB40 C1QC EPHB2 HTR1D HNRNPR ZNF436 ZNF436-AS1 ASAP3 E2F2 ID3 ELOA LYPLA2 ENSG00000289835 GALE PNRC2 MYOM3 IFNLR1 GRHL3 ENSG00000232298 STPG1
RCAN3 AL445648.1 CLIC4 RUNX3 ENSG00000229162 MIR4425 ENSG00000284657 RSRP1 AL031432.3 RHCE MACO1 LDLRAP1 MAN1C1 MTFR1L AL020996.1 AUNIP AL033528.2 PAQR7 STMN1 MIR3917 PDIK1L ZNF593 C1orf232 SH3BGRL3 HMGN2
ENSG00000289452 ARID1A AL512408.1 ENSG00000290006 PIGV GPN2 NR0B2 WDTC1 ENSG00000224311 SYTL1 MAP3K6 WASF2 FAM76A AL020997.5 THEMIS2 SESN2 PHACTR4 TRNAU1AP SNHG12 SNORA16A GMEB1 YTHDF2 EPB41 TMEM200B SRSF4
PTPRU MATN1-AS1 LINC01778 SDC3 NKAIN1 FABP3 SERINC2 ENSG00000229167 HCRTR1 PEF1 ENSG00000235790 AC114488.3 ADGRB2 AL354919.2 SPOCD1 KHDRBS1 TMEM39B AL445248.1 TXLNA EIF3I TMEM234 ENSG00000290045 HDAC1 ENSG00000254553 ZBTB8B
RBBP4 TSLIG1 SYNC NHSL3 S100PBP YARS1 FNDC5 HPCA TMEM54 RNF19B ENSG00000278966 ZNF362 PHC2 ENSG00000233246 ZSCAN20 DLGAP3 TMEM35B ENSG00000284773 NCDN KIAA0319L CLSPN AGO4 AGO1 AGO3 TEKT2
LOC100128093 ADPRS MNMIP1 EVA1B OSCP1 GRIK3 MIR6732 RSPO1 CDCA8 EPHA10 MANEAL YRDC C1orf122 MTF1 ENSG00000230955 INPP5B POU3F1 MIR3659HG RRAGC RRAGC-DT MYCBP AKIRIN1 MACF1 BMP8A PABPC4
HEYL HPCAL4 PPIE BMP8B LOC101929536 LOC130932201 LINC02811 MYCL MFSD2A COL9A2 ZFP69B ZFP69B-DT NFYC ENSG00000272145 SLFNL1 SCMH1 AC093151.8 ENSG00000204060 HIVEP3 RIMKLA ENSG00000288955 CDC20 CDC20-DT MED8 SZT2
HYI HYI-AS1 ST3GAL3 ENSG00000236200 ARTN ATP6V0B ENSG00000285649 B4GALT2 CCDC24 SLC6A9 LOC107984948 RNF220 KIF2C PLK3 PTCH2 ENSG00000226499 UROD ZSWIM5 LINC01144 TOE1 MUTYH TESK2 ENSG00000288208 PRDX1 NASP
ENSG00000289407 MAST2 POMGNT1 LURAP1 RAD54L FAAH MKNK1 MOB3C EFCAB14 AL135960.1 CMPK1 SPATA6 DMRTA2 AL049637.2 CDKN2C ENSG00000290102 TTC39A EPS15 EPS15-AS1 OSBPL9 RAB3B BTF3L4 ZFYVE9 CC2D1B AL513218.2
ENSG00000224680 ORC1 PRPF38A TUT4 ZYG11B ZYG11A SCP2 ENSG00000264834 CZIB CZIB-DT SSBP3 DHCR24 ENSG00000233203 AC096536.2 USP24 PLPP3 PRKAA2 OMA1 AL035411.3 JUN LOC101926907 ENSG00000290013 LINC02777 HOOK1 CYP2J2
PATJ ENSG00000271200 USP1 DOCK7 DOCK7-DT FOXD3 FOXD3-AS1 PGM1 ROR1 CACHD1 RAVER2 LINC01359 JAK1 ENSG00000288804 AK4 DNAJC6 ENSG00000290094 LEPR LEPROT PDE4B DNAI4 MIER1 ENSG00000289394 SLC35D1 SERBP1
GADD45A GNG12 GNG12-AS1 LRRC7 SRSF11 AL353771.1 PTGER3 ZRANB2 ZRANB2-DT ACADM ENSG00000230863 AK5 ZZZ3 USP33 MIGA1 RNA5SP21 NEXN NEXN-AS1 PTGFR TTLL7 SAMD13 SPATA1 GNG5 SSX2IP LPAR3
MCOLN2 MCOLN3 DNAI3 SYDE2 C1orf52 DDAH1 AC092807.3 CCN1 ZNHIT6 COL24A1 SH3GLB1 CLCA4-AS1 HS2ST1 SELENOF PKN2 PKN2-AS1 KYAT3 RBMXL1 LRRC8B AL596214.1 LRRC8C LRRC8C-DT ENSG00000271949 LRRC8D ENSG00000272931
ENSG00000225446 LINC02609 ZNF644 HFM1 TGFBR3 EPHX4 ENSG00000289483 GFI1 DIPK1A ENSG00000289544 MTF2 TMED5 CCDC18 ENSG00000224093 BCAR3 ARHGAP29-AS1 ABCD3 AC118469.2 F3 ENSG00000288736 SLC44A3 SLC44A3-AS1 TLCD4 TLCD4-RWDD3 RWDD3
RWDD3-DT PTBP2 DPYD SNX7 ENSG00000280040 SLC35A3 AC118553.1 ENSG00000283761 SLC71A1 ENSG00000288826 RTCA ENSG00000224616 CDC14A EXTL2 SLC30A7 S1PR1 ENSG00000225938 NTNG1 ENSG00000289612 VAV3 GPSM2 TMEM167B TMEM167B-DT AL356488.2 SCARNA2
CELSR2 PSRC1 PSMA5 SYPL2 ATXN7L2 CYB561D1 AMPD2 KCNC4 RBM15 RBM15-AS1 CYMP-AS1 KCNA2 KCNA3 CEPT1 DRAM2 CIMAP3 WDR77 ATP5PB RAP1A INKA2 INKA2-AS1 KCND3 LINC01750 CTTNBP2NL ST7L
CAPZA1 MOV10 PPM1J ENSG00000261595 ENSG00000224167 SLC16A1 ENSG00000226419 MAGI3 RSBN1 AL137856.1 DCLRE1B AP4B1 SYT6 TRIM33 TSPAN2 NGF VANGL1 ATP1A1-AS1 CD58 IGSF3 TTF2 CD101-AS1 TRIM45 MAN1A2 TENT5C
TENT5C-DT PHGDH ZNF697 NOTCH2 ENSG00000223804 ENSG00000290569 AC244453.2 LINC02798 EMBP1 AL592494.2 AC239800.2 ENSG00000290735 ENSG00000233586 AC246785.3 RNVU1-2A RNVU1-28 LINC01145 RNVU1-14 AC245014.3 NBPF20 RNVU1-31 NUDT17 PIAS3 LIX1L AC243547.2
NOTCH2NLA LOC124904613 NBPF12 PRKAB2 ENSG00000180867 AC242426.2 CHD1L ACP6 GPHRB RNVU1-7 NBPF11 RNVU1-27 PDE4DIP ENSG00000274265 ENSG00000289614 AC242842.1 ENSG00000284964 LINC00869 ENSG00000206828 LOC124904411 H3C13 OTUD7B PLEKHO1 APH1A C1orf54
ECM1 FALEC ADAMTSL4 MIR4257 ENSG00000203804 ENSG00000289457 MCL1 LOC107985203 ENSA LOC112268239 ARNT CERS2 ANXA9 C1orf56 CDC42SE1 MLLT11 GABPB2 VPS72 POGZ CGN SNX27 AL391335.1 CELF3 RORC THEM4
S100A10 S100A11 S100A3 S100A4 S100A1 S100A13 NPR1 INTS3 ENSG00000231827 LOC343052 GATAD2B DENND4B ENSG00000289935 CRTC2 SLC39A1 AL358472.4 RAB13 ENSG00000285641 UBAP2L IL6R IL6R-AS1 CHRNB2 LOC107985206 ADAR PYGO2
ENSG00000271380 SHC1 ENSG00000289103 ADAM15 EFNA4 EFNA4-EFNA3 DPM3 TRIM46 KRTCAP2 MUC1 MTX1 ENTREP3 CLK2 FDPS RUSC1 RUSC1-AS1 ASH1L MSTO1 ASH1L-AS1 GON4L SYT11 ARHGEF2 ARHGEF2-AS2 LMNA MEX3A
BGLAP TMEM79 SMG5 MEF2D BCAN AL590666.4 CRABP2 METTL25B ISG20L2 PRCC NTRK1 ARHGEF11 ETV3 KIRREL1 CD1D TAGLN2 IGSF9 PIGM IGSF8 VANGL2 F11R TSTD1 ENSG00000270149 USF1 ENSG00000289121
DEDD USP21 AL590714.1 B4GALT3 ADAMTS4 NDUFS2 SDHC AL592295.4 AL592295.5 HSPA6 NOS1AP UAP1 ENSG00000259788 LRRC52 ALDH9A1 ENSG00000215838 UCK2 TMCO1 FAM78B LOC112268276 AL596087.3 TADA1 MAEL ILDR2 POU2F1
CD247 AL359962.3 MPZL1 MPC2 DCAF6 GPR161 TIPRL SFT2D2 ATP1B1 F5 SCYL3 PRRX1 ENSG00000231424 PRRC2C VAMP4 DNM3 SUCO PRDX6 PRDX6-AS1 DARS2 CENPL ZBTB37 GAS5 RC3H1 RC3H1-DT
RABGAP1L RABGAP1L-DT CACYBP LOC105371622 KIAA0040 RASAL2 RASAL2-AS1 ENSG00000273062 FAM20B ABL2 SOAT1 AXDND1 ENSG00000227141 FAM163A TOR1AIP1 AL353708.3 QSOX1 LHX4 ENSG00000230124 XPR1 STX6 GLUL LAMC1 NMNAT2 SMG7
SMG7-AS1 RGL1 ARPC5 C1orf21 C1orf21-DT ENSG00000285847 ENSG00000286378 RNF2 HMCN1 TPR ODR4 GLRX2 CDC73 ZBTB41 ENSG00000290127 DENND1B C1orf53 ZNF281 DDX59 DDX59-AS1 KIF21B AL358473.1 TMEM9 ENSG00000286600 PHLDA3
NAV1 SHISA4 TIMM17A ARL8A PTPN7 SYT2 ACTG1P25 ENSG00000291234 ADIPOR1 CYB5R1 ADORA1 ENSG00000234775 ENSG00000224671 ENSG00000288925 BTG2 BTG2-DT LINC00303 AL592146.2 ETNK2 MDM4 ENSG00000236779 LRRN2 DSTYK TMCC2 NUAK2
LEMD1 LEMD1-DT BLACAT1 CDK18 SLC60A1 SLC45A3 NUCKS1 RAB29 AC119673.1 SLC41A1 ENSG00000286619 AVPR1B AVPR1B-DT IKBKE RASSF5 EIF2D DYRK3 DYRK3-AS1 PFKFB2 YOD1 CD55 CR2 CR1L CD46P1 CD46
ENSG00000203709 CD34 AL356275.1 PLXNA2 LAMB3 G0S2 SYT14 ENSG00000203706 HHAT KCNH1 ENSG00000234233 RCOR3 TRAF5 NEK2 NEK2-DT DTL INTS7 PPP2R5A LINC02608 PACC1 AC092803.1 AC092803.4 ATF3 ENSG00000237980 BATF3
NSL1 TATDN3 FLVCR1 FLVCR1-DT VASH2 PTPN14 KCNK2 KCTD3 TGFB2 ENSG00000232480 LYPLAL1 LYPLAL1-DT SLC30A10 IARS2 MARK1 C1orf115 MTARC1 ENSG00000286231 HLX HLX-AS1 ENSG00000289142 DUSP10 MIA3 BROX AIDA
TLR5 SUSD4 TP53BP2 ENSG00000288999 FBXO28 DEGS1 WDR26 DNAH14 LBR ENAH ENSG00000289602 EPHX1 PYCR2 ENSG00000255835 LEFTY2 SDE2 ENSG00000289341 LINC01703 LIN9 STUM LOC124904530 PSEN2 ENSG00000288674 COQ8A JMJD4
SNAP47 LOC105373289 WNT9A ARF1 MRPL55 IBA57 OBSCN TRIM11 AL139288.1 RHOU RAB4A RAB4A-AS1 CCSAP RN7SKP276 URB2 TAF5L PGBD5 LOC124904544 COG2 FAM89A TRIM67 SPRTN EXOC8 DISC1 SIPA1L2
PCNX2 ENSG00000251508 MAP3K21 SLC35F3 LOC124904553 ARID4B GGPS1 TBCE B3GALNT2 GNG4 NID1 GPR137B ERO1B CHRM3 RGS7 LOC124904601 AL359764.2 FH OPN3 CHML AL133390.1 MAP1LC3C PLD5 SDCCAG8 CEP170
ADSS2 DESI2 COX20 BX323046.2 HNRNPU BX323046.1 DRC8 ENSG00000272195 SMYD3 TFB2M CNST AHCTF1 ZNF672 ZMYND11 DIP2C LARP4B WDR37 IDI1 PFKP LOC105376381 ASB13 TASOR2 GDI2 FBH1 ANKRD16
IL15RA PFKFB3 PRKCQ PRKCQ-AS1 ITIH5 TAF3 AL390294.1 CELF2 USP6NL USP6NL-AS1 PROSER2 UPF2 DHTKD1 SEC61A2 CCDC3 OPTN ENSG00000289266 PHYH BEND7 ENSG00000227175 CDNF HSPA14 MSANTD7 DCLRE1C MEIG1
ACBD7 NMT2 FAM171A1 ITGA8 C1QL3 AL353576.1 TRDMT1 VIM ST8SIA6 HACD1 CACNB2 PLXDC2 LOC124902388 MIR1915HG MIR1915 SKIDA1 AL358780.1 COMMD3 COMMD3-BMI1 BMI1 LOC124902392 PIP4K2A MSRB2 ENSG00000286924 PTF1A
C10orf67 C10orf67-AS1 OTUD1 AL512603.2 KIAA1217 PDSS1 SELENOOLP ENSG00000279212 ABI1 MASTL YME1L1 ACBD5 ODAD2 WAC ENSG00000254635 BAMBI SVIL-AS1 LOC105376473 RNU6-908P SVIL JCAD MAP3K8 ENSG00000289874 AL359546.1 ZEB1
ZEB1-AS1 LOC124906892 ENSG00000289412 ARHGAP12 KIF5B EPC1 EPC1-AS1 ENSG00000233825 ITGB1 ITGB1-DT NRP1 PARD3 CUL2 CREM AL392046.1 CCNY ENSG00000271335 ZNF248 ENSG00000236514 ZNF25 ZNF25-DT ZNF33A LINC00839 ZNF37BP ZNF33B
LOC105378268 ENSG00000259869 RASGEF1A HNRNPF ENSG00000230555 ZNF239 ZNF485 CAP1P2 RASSF4 TMEM72-AS1 AL353801.3 DEPP1 MARCHF8 ZFAND4 NCOA4 BMS1P1 ZNF488 ENSG00000226964 MAPK8 ARHGAP22 ERCC6 CHAT SLC18A3 C10orf53 OGDHL
SGMS1 ENSG00000226200 PRKG1 DKK1 PRKG1-AS1 IPMK UBE2D1 TFAM BICC1 FAM13C CCDC6 ANK3 CDK1 RHOBTB1 LOC107984236 TMEM26 TMEM26-AS1 ZNF365 ENSG00000285837 LOC283045 AC067751.1 EGR2 NRBF2 JMJD1C JMJD1C-AS1
AC022387.2 SIRT1 HERC4 ATOH7 RUFY2 DNA2 TET1 CCAR1 STOX1 DDX50 VPS26A TACR2 TSPAN15 NEUROG3 LOC101929021 FAM241B COL13A1 SAR1A PPA1 LRRC20 PCBD1 UNC5B-AS1 SLC29A3 CDH23 VSIR
PSAP ENSG00000289592 CHST3 ASCC1 ANAPC16 DDIT4 DDIT4-AS1 ECD FAM149B1 DNAJC9 DNAJC9-AS1 PPP3CB PPP3CB-AS1 SEC24C LOC124902453 ZSWIM8-AS1 NDST2 ENSG00000272916 CAMK2G VCL ADK AP3M1 KAT6B DUSP13B VDAC2
COMTD1 ZNF503 ZNF503-AS2 AC010997.3 ENSG00000225652 DLG5 ENSG00000233871 AC012560.1 ZMIZ1-AS1 PPIF AL133481.1 ZCCHC24 TMEM254 ENSG00000230091 ANXA11 LINC00857 PRXL2A TSPAN14 CDHR1 GRID1 AL844892.2 LDB3 SNCG ENSG00000271880 ENSG00000272734
AL136982.7 SHLD2 GLUD1 AL157893.2 NUTM2A-AS1 LINC00863 MINPP1 ENSG00000286445 AL138767.1 PAPSS2 ATAD1 CFL1P1 PTEN KLLN MLDHR STAMBPL1 FAS ACTA2 CH25H LIPA PANK1 HTR7 FGFBP3-AS1 CPEB3 MARCHF5
IDE KIF11 HHEX EXOC6 CYP26A1 NOC3L TBC1D12 PAWRP1 PDLIM1 SORBS1 TCTN3 CCNJ ZNF518A AC021037.1 TLL2 PIK3AP1 LCOR LOC112268065 ARHGAP19 ARHGAP19-SLIT1 FRAT1 FRAT2 ENSG00000225850 MMS19 UBTD1
MORN4 PI4K2A AVPI1 MARVELD1 SFRP5 GOLGA7B GOLGA7B-DT CRTAC1 R3HCC1L LOXL4 HPS1 HPS1-AS1 ENSG00000289758 HPSE2 CNNM1 GOT1 GOT1-DT ENTPD7 AL133353.1 ERLIN1 CHUK ENSG00000227492 SCD ENSG00000231188 HIF1AN
SEMA4G MRPL43 TWNK SFXN3 KAZALD1 KAZALD1-DT TLX1 TLX1NB LBX1 POLL DPCD FGF8 OGA KCNIP2-AS1 HPS6 LDB1 PPRC1 NOLC1 PSD CUEDC2 C10orf95 C10orf95-AS1 SUFU TRIM8 ARL3
SFXN2 CNNM2 LOC107984265 NT5C2 PCGF6 CALHM2 CALHM3 NEURL1 SH3PXD2A STN1 GSTO1 GSTO2 MIR4482 ADD3 ADD3-AS1 MXI1 SMNDC1 DUSP5 SMC3 RBM20 PDCD4 ENSG00000203497 SHOC2 BBIP1 ADRA2A
ZDHHC6 VTI1A ENSG00000233547 CASP7 NHLRC2 DCLRE1A ATRNL1 HSPA12A ENO4 SHTN1 AC023283.1 VAX1 PDZD8 RAB11FIP2 CASC2 CACUL1 NANOS1 LINC03036 EIF3A ENSG00000289126 SFXN4 PRDX3 RGS10 INPP5F MCMBP
WDR11 WDR11-DT ENSG00000227307 FGFR2 ATE1 ENSG00000226864 AC063960.1 TACC2 HTRA1 ENSG00000285955 IKZF5 ACADSB HMX3 HMX2 BUB3 AL357127.1 CHST15 OAT NKX1-2 LHPP FAM53B EEF1AKMT2 ENSG00000258539 ABRAXAS2 AL731577.2
CTBP2 AL157888.1 EDRF1 EDRF1-DT AL158835.2 FANK1 ADAM12 AL589787.2 DOCK1 INSYN2A PTPRE EBF3 C10orf143 GLRX3 BNIP3 JAKMIP3 DPYSL4 ENSG00000235010 LRRC27 STK32C ENSG00000229081 INPP5A NKX6-2 KNDC1 VENTX
AL592071.1 ADAM8 TUBGCP2 ZNF511 ZNF511-PRAP1 FUOM ECHS1 MIR3944 MTG1 BET1L RIC8A SIRT3 PSMD13 IFITM5 IFITM1 IFITM3 B4GALNT4 PKP3 PTDSS2 RNH1 AC137894.1 HRAS LRRC56 MIR210 MIR210HG
CDHR5 DRD4 DEAF1 TMEM80 TALDO1 GATD1 RPLP2 PNPLA2 CRACR2B CD151 AP006621.1 POLR2L TSPAN4 AP006623.1 CHID1 AP2A2 MUC6 ENSG00000198788 TOLLIP TOLLIP-DT BRSK2 AC091196.1 IFITM10 CTSD AC068580.1
ENSG00000250644 TNNI2 LSP1 IGF2 CD81 CD81-AS1 TSSC4 AC124057.1 KCNQ1 TRPM5 KCNQ1OT1 CDKN1C SLC67A1 PHLDA2 NAP1L4 CARS1 AC108448.3 ENSG00000236710 OSBPL5 ZNF195 FAM86GP LOC101927708 ENSG00000284639 ART5 PGAP2
RHOG STIM1 STIM1-AS1 AC090587.2 MIR4687 TRIM21 ENSG00000291144 TRIM6 TRIM6-TRIM34 CCKBR SMPD1 APBB1 RRP8 ILK AC091564.2 TAF10 TPP1 AC091564.6 ZNF215 AC087280.2 SYT9 PPFIBP2 SYT9-AS1 TUB STK33
TRIM66 RPL27A DENND2B AKIP1 TMEM9B ENSG00000254860 DENND5A ZNF143 ZNF143-AS1 WEE1 ENSG00000289518 SWAP70 LINC02709 SBF2-AS1 SBF2 AMPD3 RNF141 IRAG1-AS1 CTR9 EIF4G2 ZBED5 ZBED5-AS1 GALNT18 USP47 TEAD1
BMAL1 ENSG00000290083 FAR1 ENSG00000254791 RRAS2 PSMA1 ENSG00000256206 CYP2R1 C11orf58 PLEKHA7 ENSG00000290957 NCR3LG1 AC124798.2 KCNJ11 ABCC8 ENSG00000287898 USH1C KCNC1 HPS5 GTF2H1 LDHA LDHC TSG101 ENSG00000289499 UEVLD
SPTY2D1 TMEM86A PTPN5 E2F8 NAV2 ENSG00000270607 HTATIP2 PRMT3 NELL1 ENSG00000171714 SVIP AC006299.1 CCDC34 BDNF KIF18A METTL15 MPPED2 PAX6 RCN1 WT1-AS WT1 EIF3M PRRG4 QSER1 TCP11L1
HIPK3 C11orf91 CD59 FBXO3 LINC02722 LMO2 CAPRIN1 LOC101929918 CAT PDHX APIP CD44 CD44-DT SLC1A2 SLC1A2-AS2 PAMR1 FJX1 RAG1 TRAF6 ENSG00000280331 TTC17 AC087276.2 HSD17B12 C11orf96 ACCS
EXT2 CD82 TSPAN18 PRDM11 ENSG00000254427 CHST1 SLC35C1 MAPK8IP1 PEX16 LARGE2 PHF21A AC116021.1 ENSG00000289990 CREB3L1 DGKZ MDK ZNF408 ARHGAP1 CKAP5 LRP4-AS1 ARFGAP2 PACSIN3 NR1H3 MADD MIR4487
SLC39A13 SLC39A13-AS1 CELF1 PTPMT1 PTPRJ CNOT12 SLC43A1 UBE2L6 SERPING1 MIR130AHG CLP1 ZFP91 ENSG00000255073 LINC02739 ENSG00000255139 STX3 CCDC86 AP000777.2 TMEM109 TMEM109-DT TMEM132A ENSG00000256196 VPS37C TKFC DDB1
TMEM138 CYB561A3 CPSF7 SDHAF2 ENSG00000256591 LRRC10B MIR4488 SYT7 MYRF FADS2 FADS1 FADS3 FTH1 ENSG00000279491 ASRGL1 AP003306.2 EEF1G ENSG00000289562 TUT1 ENSG00000255508 ROM1 EML3 B3GAT3 GANAB SNORA57
CSKMT ENSG00000255432 C11orf98 LBHD1 UQCC3 UBXN1 LRRN4CL GNG3 BSCL2 ZBTB3 TMEM223 MIR6514 STX5 STX5-DT TEX54 WDR74 RNU2-2 SLC3A2 CHRM1 PLAAT3 RTN3 ZFTA SPINDOC MARK2 RCOR2
NAA40 COX8A ENSG00000256100 OTUB1 FLRT1 AP000721.2 AP006333.2 MACROD1 FERMT3 TRPT1 NUDT22 DNAJC4 VEGFB AP001453.1 FKBP2 LOC114841035 PLCB3 ESRRA PRDX5 TRMT112 RPS6KA4 LINC02724 NRXN2 RASGRP2 PYGM
SF1 ENSG00000269038 MEN1 EHD1 MIR6750 ATG2A PPP2R5B ARL2 ARL2-SNX15 SAC3D1 VPS51 SYVN1 CDC42EP2 LOC105369344 DPF2 TIGD3 ENSG00000289231 SLC25A45 NEAT1 ENSG00000278144 ENSG00000275948 ENSG00000289883 MALAT1 AP000769.2 LTBP3
ZNRD2 ENSG00000260233 MAP3K11 MIR4690 RELA RELA-DT KAT5 RNASEH2C AP5B1 MUS81 CFL1 EFEMP2 FOSL1 PACS1 AP006287.2 KLC2 LOC124902694 RAB1B ENSG00000254762 YIF1A TMEM151A RIN1 B4GAT1 B4GAT1-DT SLC29A2
AP001107.5 MRPL11 PELI3 DPP3 ENSG00000255517 ZDHHC24 ACTN3 CCS CCDC87 RBM4 RBM4B SPTBN2 TOP6BL RCE1 LRFN4 C11orf86 SYT12 MIR6860 GRK2 ANKRD13D SSH3 RAD9A PPP1CA CARNS1 CORO1B
CABP4 TMEM134 AIP MIR6752 PITPNM1 GSTP1 ENSG00000231793 NUDT8 TBX10 ACY3 FAM86C2P UNC93B1 ALDH3B1 NDUFS8 GLTC1 TCIRG1 ENSG00000289908 CHKA ENSG00000255236 KMT5B C11orf24 LOC105369363 PPP6R3 TESMIN IGHMBP2
MRPL21 TPCN2 MYEOV AP007216.1 FADD PPFIA1 ENSG00000289074 CTTN ENSG00000246889 SHANK2 DHCR7 DHCR7-DT UNC93B6 FAM86C1P ENSG00000291186 CLPB ARAP1 STARD10 ATG16L2 ENSG00000285693 P2RY6 ARHGEF17 ARHGEF17-AS1 RELT FAM168A
RAB6A AP002770.1 UCP2 AP003717.4 C2CD3 PPME1 P4HA3 P4HA3-AS1 PGM2L1 AP001372.1 AP001085.1 ENSG00000255136 TPBGL ARRB1 SERPINH1 UVRAG ENSG00000255507 LRRC32 TSKU CAPN5 MYO7A PAK1 AP003680.1 AQP11 RSF1
AAMDC INTS4 USP35 KCTD21 FAM181B RAB30 RAB30-DT PCF11 CREBZF PRSS23 FZD4 FZD4-DT TMEM135 NAALAD2 CHORDC1 ENSG00000280367 CEP295 TAF1D BKGD ENSG00000284057 MED17 GPR83 FUT4 ENDOD1 FAM76B
CEP57 CCDC82 JRKL PGR ENSG00000282728 YAP1 YAP1-DT TMEM123 TMEM123-DT GRIA4 MSANTD4 AASDHPPT KBTBD3 GUCY1A2 ELMOD1 SLC35F2 ACAT1 AP002433.1 POGLUT3 EXPH5 RDX FDX1 ARHGAP20 LAYN SIK2
PPP2R1B ALG9 CFAP68 FDXACB1 ENSG00000258529 DIXDC1 DLAT PIH1D2 NKAPD1 PTS LINC02762 NCAM1-AS2 TTC12 TTC12-DT DRD2 HTR3A NNMT CADM1 AP003174.1 ENSG00000256717 ENSG00000279771 BUD13 BUD13-DT ZPR1 SIK3
AP000936.1 PCSK7 RNF214 BACE1 CEP164 AP000892.1 FXYD2 FXYD6 FXYD6-FXYD2 SCN4B MPZL3 TMEM25 TTC36-AS1 PHLDB1 DDX6 AP004609.3 AP004609.1 BCL9L CENATAC ENSG00000255121 HYOU1 HMBS DPAGT1 C2CD2L MCAM
ENSG00000245385 USP2 USP2-AS1 NECTIN1 OAF TLCD5 ARHGEF12 GRIK4 GRAMD1B ZNF202 ENSG00000290080 ESAM ESAM-AS1 SLC37A2 TMEM218 ENSG00000289631 PKNOX2 PKNOX2-DT EI24 STT3A ENSG00000149557 CHEK1 ENSG00000288907 CDON FOXRED1
SRPRA ST3GAL4 GSEC ETS1 MIR6090 FLI1 KCNJ5 KCNJ5-AS1 BARX2 NFRKB PRDM10 PRDM10-DT ZBTB44-DT ZBTB44 ADAMTS8 IGSF9B LINC02730 AP000911.1 ACAD8 THYN1 GLB1L3 ENSG00000289399 GLB1L2 B3GAT1 B3GAT1-DT
AC007406.1 SLC6A12 KDM5A CCDC77 NINJ2 NINJ2-AS1 RAD52 ERC1 AC004803.1 ENSG00000151067 FKBP4 ITFG2-AS1 NRIP2 FOXM1 RHNO1 TULP3 TEAD4 TSPAN9 ENSG00000291189 PRMT8 THCAT155 CRACR2A ENSG00000283138 TIGAR DYRK4
ENSG00000272921 KCNA6 KCNA1 AC005906.2 AC006063.4 NTF3 ANO2 CD9 SCNN1A TAPBPL CD27-AS1 VAMP1 GAPDH ENSG00000255966 CHD4 ENSG00000285238 LPAR5 ZNF384 ENSG00000289303 PIANP COPS7A ENSG00000288814 MLF2 GPR162 P3H3
GNB3 TPI1 ENO2 ATN1 LPCAT3 CLSTN3 AC018653.3 PEX5 FAM66C FAM86FP AC092745.5 LINC00937 ENSG00000284673 RIMKLB M6PR LOC105369728 ENSG00000291107 GABARAPL1 YBX3 MANSC1 DUSP16 CDKN1B AC008115.1 HTR7P1 AC023790.2
FAM234B GRIN2B ATF7IP ENSG00000244573 ENSG00000290040 H2AJ ENSG00000289909 RERG EPS8 MGST1 PLEKHA5 AEBP2 ENSG00000256879 PYROXD1 LDHB ENSG00000285854 KCNJ8 CMAS ST8SIA1 C2CD5 ENSG00000250166 ETNK1 ETNK1-DT SOX5 KRAS
AC087239.1 ENSG00000289928 INTS13 FGFR1OP2 TM7SF3 KLHL42 MANSC4 AC009511.2 PTHLH CCDC91 AC022364.1 FAR2 IPO8 AC012673.1 CAPRIN2 LINC00941 AC010198.1 TSPAN11 ENSG00000291250 AMN1 AMN1-AS1 RESF1 ENSG00000255760 BICD1 BICD1-AS1
KIF21A LRRK2 LINC01779 YAF2 PPHLN1 PRICKLE1 ADAMTS20 TWF1 NELL2 DBX2 ENSG00000257319 PLEKHA8P1 ANO6 SLC38A1 SLC38A2 SLC38A2-AS1 SLC38A4-AS1 RPAP3 ENSG00000257433 RAPGEF3 SLC48A1 HDAC7 VDR AC121338.2 COL2A1
ASB8 CCDC184 ZNF641 AC090115.1 ADCY6 ADCY6-DT CACNB3 FKBP11 WNT1 DDN KMT2D DHH-AS1 TROAP C1QL4 DNAJC22 SPATS2 KCNH3 AC020612.4 PRPF40B FMNL3 NCKAP5L BCDIN3D-AS1 FAIM2 AQP6 RACGAP1
ASIC1 CERS5 LARP4 ATF1 SLC11A2 TFCP2 POU6F1 DAZAP2 SMAGP SLC4A8 GALNT6 SLC4A8-AS1 SCN8A FIGNL2-DT ACVRL1 ACVR1B TAMALIN NR4A1 NR4A1AS ATG101 AC025259.1 KRT80 KRT7-AS KRT75 KRT18
KRT8 EIF4B TNS2 TNS2-AS1 SPRYD3 IGFBP6 CSAD ZNF740 RARG ESPL1 AAAS PCBP2 MAP3K12 ATF7 ATF7-NPFF CALCOCO1 HOXC13 HOTAIR HOXC9 HOXC-AS1 HOXC8 ENSG00000273046 HOXC6 HOXC5 MIR615
LINC03234 LOC100240735 ENSG00000250432 LINC02381 SMUG1 NFE2 ENSG00000289854 ZNF385A AC079313.2 ITGA5 PDE1B PPP1R1A TMT1B ITGA7 BLOC1S1 ENSG00000258311 CD63 CD63-AS1 ORMDL2 SARNP DNAJC14 TMEM198B PYM1 ERBB3 PA2G4
ESYT1 AC034102.6 MYL6B MYL6 MYL6B-AS1 NABP2 COQ10A PAN2 STAT2 BAZ2A PTGES3 ZBTB39 STAT6 NXPH4 R3HDM2 R3HDM2-DT MBD6 DDIT3 KIF5A PIP4K2C DTX3 B4GALNT1 AGAP2-AS1 CDK4 CYP27B1
CTDSP2 LINC03235 ATP23 SLC16A7 USP15 MIR6125 MON2 MIRLET7I LINC01465 MIRLET7IHG AC048341.2 PPM1H Y_RNA DPY19L2 RXYLT1 SRGAP1 KICS2 ENSG00000243024 XPOT TBK1 RASSF3 RASSF3-AS1 TBC1D30 WIF1 MSRB3
ENSG00000225422 HELB CAND1 MDM2 CPSF6 FRS2 BEST3 RAB3IP RAB3IP-DT KCNMB4 LGR5 ATXN7L3B AC025257.1 PHLDA1 NAP1L1 OSBPL8 ENSG00000257526 ZDHHC17 CSRP2 AC124784.1 E2F7 SYT1 ENSG00000257191 PAWR ENSG00000258048
PPP1R12A PPP1R12A-AS1 LIN7A PPFIA2 METTL25 CCDC59 TMTC2 AC091214.1 SLC6A15 RLIG1 KITLG ENSG00000252850 LOC105369885 AC010201.3 BTG1 ENSG00000245904 EEA1 NUDT4 ENSG00000257252 UBE2N SOCS2 SOCS2-AS1 PLXNC1 CEP83 CEP83-DT
MIR5700 TMCC3 VEZT FGD6 USP44 PGAM1P5 NTN4 AMDHD1 CCDC38 ELK3 CDK17 CFAP54 TMPO TMPO-AS1 APAF1 IKBIP ANKS1B AC078916.1 BLTP3B BLTP3B-DT ACTR6 ENSG00000257489 GOLGA2P5 SCYL2 DEPDC4
ANO4 CHPT1 AC010205.1 DRAM1 RPL9P24 NUP37 PARPBP C12orf42 NT5DC3 ENSG00000257327 TDG UQCC6 ENSG00000288744 HCFC2 GLT8D2 NFYB TXNRD1 SLC41A2 APPL2 AC078874.1 C12orf75 NUAK1 CKAP4 TCP11L2 POLR3B
RFX4 TMEM263 TMEM263-DT CRY1 AC078929.1 ABTB3 PRDM4 ASCL4 ENSG00000258072 ENSG00000257129 WSCD2 CORO1C SSH1 SVOP ENSG00000279630 USP30 ALKBH2 UNG AC007637.1 FAM222A GIT2 IFT81 ATP2A2 ENSG00000289311 GPN3
FAM216A VPS29 RAD9B ENSG00000278993 PPTC7 TCTN1 HVCN1 PPP1CC PHETA1 LINC02356 SH2B3 ATXN2 ATXN2-AS ALDH2 MAPKAPK5 MAPKAPK5-AS1 ENSG00000292259 ERP29 TMEM116 TRAFD1 HECTD4 PTPN11 DTX1 CFAP73 DDX54

Transcription factor: GLIS2 (GLIS family zinc finger 2)
